Anti-Inflammatory Agents, Non-Steroidal
Homo sapiens, Harmonizome dataset CTD Gene-Chemical Interactions

Link: http://ctdbase.org/detail.go?type=chem&acc=D000894
Set type: chemical
Association: gene-chemical associations by manual literature curation
Measurement: association by literature curation

Genes (9):
- ALB (albumin)
- CYP19A1 (cytochrome P450 family 19 subfamily A member 1)
- CYP2C9 (cytochrome P450 family 2 subfamily C member 9)
- IL1B (interleukin 1 beta)
- IL6 (interleukin 6)
- LTA (lymphotoxin alpha)
- PPARG (peroxisome proliferator activated receptor gamma)
- TNF (tumor necrosis factor)
- UGT2B7 (UDP glucuronosyltransferase family 2 member B7)
